Organism: Saccharomyces cerevisiae S288C
Source: Gene Ontology annotations
Aspect: cellular component
Evidence codes: IBA biological aspect of ancestor; IDA direct assay; IEA electronic annotation; IMP mutant phenotype

Genes annotated directly (5):
- HPR1 (Hpr1p): part of, IMP PMID:11979277
- MFT1 (Mft1p): part of, IMP PMID:11979277; IEA
- TEX1 (Tex1p): part of, IBA
- THO2 (Tho2p): part of, IDA PMID:11979277; IBA
- THP2 (Thp2p): part of, IMP PMID:11979277

GO term: THO complex part of transcription export complex
The THO complex when it is part of the TREX (TRanscription EXport) complex that is involved in coupling transcription to export of mRNAs to the cytoplasm. In S. cerevisiae, it is composed of four subunits: Hpr1, Tho2, Thp1, and Mft1, while the human complex is composed of 7 subunits.
Identifier: GO:0000445
Synonyms: THO complex part of TREX complex
Parent terms: is a THO complex; part of transcription export complex
